Organism: Homo sapiens
Source: Human Phenotype Ontology gene annotations

Genes with this phenotype in their diseases (5):
- KHK (ketohexokinase): Essential fructosuria (ORPHA:2056, very frequent)
- MT-CO3 (mitochondrially encoded cytochrome c oxidase III): Genetic recurrent myoglobinuria (ORPHA:99845, frequent)
- LPIN1 (lipin 1): Genetic recurrent myoglobinuria (ORPHA:99845, frequent)
- MT-CO1 (mitochondrially encoded cytochrome c oxidase I): Genetic recurrent myoglobinuria (ORPHA:99845, frequent)
- OBSCN (obscurin, cytoskeletal calmodulin and titin-interacting RhoGEF): Genetic recurrent myoglobinuria (ORPHA:99845, frequent)

Further genes annotated to more specific terms (7):
- ARSA (arylsulfatase A)
- GLA (galactosidase alpha)
- GM2A (ganglioside GM2 activator)
- HEXA (hexosaminidase subunit alpha)
- HEXB (hexosaminidase subunit beta)
- MCOLN1 (mucolipin TRP cation channel 1)
- PSAP (prosaposin)

Phenotype: Abnormality of glycolipid metabolism
An abnormality of glycolipid metabolism.
Identifier: HP:0010969
Parent terms: is a Abnormal tissue metabolite concentration
Child terms with annotated genes: Abnormal glycosphingolipid metabolism (7)
